Term: ethylmalonic encephalopathy
Species: Homo sapiens
Database: DISEASES (Jensen lab), knowledge channel; confidence from 1 to 5
Description: A mitochondrial metabolism disease that is characterized by neurodevelopmental delay and regression, prominent pyramidal and extrapyramidal signs, recurrent petechiae, orthostatic acrocyanosis, and chronic diarrhea; it has material basis in homozygous or compound heterozygous mutation in the ETHE1 gene, which encodes a mitochondrial matrix protein, on chromosome 19q13.
Identifier: DOID:0060640
Synonyms: EE; encephalopathy, petechiae, and ethylmalonic aciduria; Epema Syndrome; syndrome of encephalopathy, petechiae, and ethylmalonic aciduria
Parent terms: is a mitochondrial metabolism disease

Genes annotated directly (1):
- ETHE1 (ETHE1 persulfide dioxygenase): confidence 5, MedlinePlus
